blepharophimosis-impaired intellectual development syndrome
Rattus norvegicus, Alliance of Genome Resources disease annotations

A syndrome that is characterized by a distinct facial appearance with blepharophimosis and global development delay and that has material basis in heterozygous mutation in the SMARCA2 gene on chromosome 9p24.

Identifier: DOID:0081442
Synonyms: BIS; SMARCA2-related blepharophimosis-intellectual disability syndrome
Parent terms: is a autosomal dominant disease; is a blepharophimosis; is a intellectual disability; is a syndrome
Evidence codes: IEA electronic annotation

Associated genes (1):
- Smarca2 (SWI/SNF related BAF chromatin remodeling complex subunit ATPase 2): implicated via orthology, IEA based on SMARCA2 (Hsa)
